GO term: negative regulation of defense response to virus
Species: Sus scrofa
Database: Gene Ontology annotations
Description: Any process that stops, prevents or reduces the rate or extent of antiviral mechanisms, thereby facilitating viral replication.
Identifier: GO:0050687
Synonyms: down regulation of antiviral response; down-regulation of antiviral response; downregulation of antiviral response; negative regulation of antiviral response
Parent terms: is a negative regulation of response to biotic stimulus; is a negative regulation of defense response; is a negative regulation of response to external stimulus; is a regulation of defense response to virus
Regulates: negatively regulates defense response to virus
Child terms with annotated genes: negative regulation of defense response to virus by host (2)
Aspect: biological process
Evidence codes: IEA electronic annotation

Genes annotated directly: involved in, IEA (6):
LOC102165807, ATG5, PPM1B, IFT54, RNF26, ILRUN

Further genes annotated to more specific terms (2):
- MUL1 (mitochondrial E3 ubiquitin protein ligase 1)
- TARBP2 (TARBP2 subunit of RISC loading complex)
